Transcription factor: Klf5 (Kruppel-like transcription factor 5) (part 1 of 3)
Species: Mus musculus
Database: TFLink, small- and large-scale evidence

Targets (8565):
Zmpste24, Ppp1r12b, Hint2, Igfbp4, Ccdc112, D630045J12Rik, Zfp687, Rbm26, Hsdl1, Spp1, Ccm2l, Vnn3, Ccdc170, Pcid2, Mars2, Toe1, Fgfr2, Tnni3k, Zcchc17, Pik3r1, Arhgap26, Ptpn3, Zfp46, Srcin1, Capns1,
Ssbp3, Odad3, Cox5b-ps, Cmtr2, Plek2, Ahi1, Zfp652, Cyp1b1, Vti1b, Flywch1, Adh5, Ppp6c, Armc2, Nudt22, Tcaf2, Hagh, Or2w25, Rad51ap1, Nr2c2, Ino80d, Ccpg1, Lrrc36, Nlgn2, Spef1l, Nptxr,
Gar1, Coro6, Hoxa2, Atxn3, Lif, Slc49a4, Srrm3, Npr3, Spaca9, Mst1r, Bcas3, Gbf1, Klf9, Tsen34, Ttc23, Pik3c2g, Fgfbp1, Aicda, Zmynd8, Kif14, Ppp1r13b, Popdc3, Atf2, Ormdl3, Dcp1b,
Akap7, Afap1, Tceal8, Mmadhc, Mapk7, Areg, Dnajc15, Mysm1, Atp6ap1, Tcf4, Trappc2, Insr, Smarce1, Rnpc3, Slc4a1ap, Nrip1, Map3k7cl, Camk2n1, CN725425, Pdlim3, Smim24, Rnf113a2, Adprm, Atp6v0b, Ralgapb,
Eif3d, Ubl4a, Lsm7, Prkar1a, Zkscan6, Trim52, Nt5c, Dda1, Traf1, Stra8, Eml6, Pomp, Id1, Niban2, Maskbp3, Sprtn, Eif4e3, Decr1, Diablo, Maea, Dusp15, Col7a1, Klk1, Safb2, Hal,
Ankmy1, Pag1, Cbl, Polr2j, Kcnip3, Rnf145, Kif17, Depp1, Fahd2a, Tnik, Pxk, Serpinb8, Chchd1, Nynrin, Heg1, Etv6, Slc9d1, Ripk2, Dhx57, Cenpt, Zyx, Armcx1, Gm15217, Ttc9b, Tnfaip1,
Ntrk3, Acbd4, Rexo4, Ptov1, Antxr2, Rfc4, Pdgfc, Tmem101, Dzip1, Cep250, Abhd13, Zkscan5, Pla2g15, Acad10, Tmem220, Arsi, Armc8, Deup1, Abcb1a, Zkscan3, Usp35, Zfp768, Cpt1c, Zfp369, Cpox,
Ccna2, Fbxl5, Prg4, Ece1, Plscr3, Ldlrap1, Lrch3, Ggps1, Birc5, Fam53c, Cntfr, Hivep2, Mc5r, Ppih, Hoxa9, Dph7, Ufsp2, Psmd7, Atad1, Abca1, Trim13, Tssk6, Ttc8, Prss44, Ndufs1,
Actr1a, Tada1, Ccdc60, Dop1b, Cdon, Ngef, Lgi4, Sh2b1, Ints5, Etv3, Psma2, Cav2, Rnf187, Rps29, Kif16b, Xpo1, Trim47, Plpp6, Nelfb, Cttnbp2nl, Slc2a13, Magel2, Gigyf2, Tgm2, Mnd1,
Mymk, Rps11, Itpkb, Ptges3, Tmcc3, Piwil4, Uxt, Prkar1b, Lyar, Slc25a22, Alg12, Baalc, Troap, Hycc1, Vgll4, Klhdc2, Appl2, Arrdc1, Psenen, Cyth3, Cc2d1b, Prrc1, Cdk16, Rab3gap2, Dzip3,
Ptprd, Mrpl42, Ptpn18, Nab2, Glg1, Mbtps2, Trmt44, Tram1, Leng1, Tmem200a, Zim1, Tcaf1, Dst, Actr1b, Kdm4a, Zfp110, Rnh1, Tigit, Mis18bp1, Tmem263, Zfp512, Zmiz2, Pttg1ip, Cpeb1, Ten1,
Mynn, Sfxn2, Naxd, Exosc7, Slc66a2, Crhr1, Cldn3, Septin8, Faap100, Kbtbd4, Aadac, Sgk1, Tac1, Hdac7, Mocs2, Topors, Psmb5, Adgrg5, Dsn1, Kdm5a, Amacr, Ier2, Lama5, Rflna, Pcbd1,
Papola, Npc1, Tada3, Rsrp1, Lama3, Gm11110, Cox18, Creb3l4, Actn3, Pde4d, Chrna9, Nr3c2, Strn4, Ttc39c, Dyrk2, Mrpl21, Slc12a2, A730071L15Rik, Cbfb, Capza1, Mamstr, Tmco6, Maml1, Purb, Serf2,
Zfp64, Pygo2, Ambra1, Mapk1ip1l, Tmem80, Bud23, Ccnt1, Oacyl, Adat3, Dgkz, Syndig1, Cenpk, Kif15, Cartpt, Rrm1, Rps19, Wsb2, Gm43552, Fhad1, Nlrx1, Magi1, Foxp2, Nipa2, Oxa1l, Limd1,
Rab11fip2, Pdcd6, Churc1, Hbp1, Mapre2, Anxa5, Gtsf1, Plaa, Mob2, Arhgef12, Wwc2, Clk1, 4930519G04Rik, Ppp1r3c, Tmcc2, Eny2, P4htm, Tpbg, Poglut2, Tmem135, Bcat2, Itpripl1, Lef1, Prorsd1, Basp1,
Prrg4, Mtr, Pla2g7, Lrp2, Tfap4, Gnai2, Ncf2, Slc60a2b, Ppt1, Rin2, Yars2, Zfp784, Ift74, Cox4i1, Prelid2, Iqce, Adsl, Cpeb2, Nupr2, Mpzl1, Kxd1, App, Svep1, Atosa, Pabpc4,
Rassf7, Col4a4, Ap1g2, Zdhhc14, Cks2, Tef, Senp1, Washc1, Pacrg, Sfmbt1, Tmem145, Pgam1, Zcchc14, Nrn1, Phactr2, Gpi1, Prkag2, Henmt1, Otx1, Xntrpc, Vps26b, Mepce, Eme2, Nf2, Tiam2,
Nat8f1, Ccnb1, Zbtb18, Memo1, Dcps, Bend4, Fkbp5, Elmod2, Rpl18a, Dnajc9, Ppwd1, Ptcd2, Zfp704, Tasor, Acsl1, Sec61a2, Prkaa1, Fam81a, Slc25a23, 9130008F23Rik, Ska3, Cnot6, Rnf216, Pomk, Dpm3,
Crat, Actn2, Anxa8, Arhgap8, Pradc1, Ccndbp1, Klf17, Col9a3, Slc6a20a, Rab6a, Fuca2, Myo5a, Mrps33, Kctd5, Nktr, F3, Mllt3, Ank1, Sumf2, Mrps15, Pfkfb4, Ttc9, Tradd, Pfdn2, Tom1l1,
Zbtb16, Oaz1, Atg12, Pet100, Nit1, Meig1, Kifc5b, Tmem38b, Hnrnph3, Eid2, Dlgap1, Luc7l2, Smim13, Mettl3, Sgtb, Emc3, Radil, Sumo1, Melk, Zfp672, Mtss1, Ralbp1, Dnajc6, Acoxl, Aptx,
Ubxn6, Mkks, Il10rb, Vps28, Rundc3a, Ccsap, Zdhhc23, Adi1, Slc39a7, Large1, Hspa2, Col8a2, Prrg2, Cyb5r2, Arid4b, Coq2, Sf3a2, Dnaja3, Ofd1, Gnptab, Zfand4, Map3k19, Pdzrn3, Sh3bgrl3, Zc3h13,
Fgf18, Cybb, Porcn, Bzw2, Smad7, Wapl, Lsm4, Rprd1b, Muc1, Lmbrd2, Taf8, S100a6, Mrps28, Hmgxb3, Cpt2, Fbf1, Atf6, Lrrc27, Pth1r, Plekha8, Plin4, Swt1, Ubr1, Sbds, Smim15,
Zfp236, Abhd17c, Arrdc4, Gbgt1, Ttk, Ppp1r9a, Hif1a, Foxn4, Ppp4r3b, Stk24, Rnf215, Optn, Mettl14, Foxk1, Ugt1a6b, Prune1, Tmem223, Zfp800, Asxl1, Aox2, Lpar3, Ptk7, Nsd3, Krtap5-21, Sdk1,
Naaa, Ache, Hdac5, Shisa5, Kif6, Sertad1, Stra6, Tppp, Ncaph2, Agbl3, Ankrd13d, Sh2b3, Lgi2, Boll, Fpgt, 2210016L21Rik, Idi1, Ubap2, Zfp207, Zfp352, Rtraf, Ptprj, Ccnb2, Entr1, Ckmt1,
Ezr, Zng1, Or2n1d, Myo9b, Grk5, Atxn2, Clec16a, Clpb, Igsf10, Cacna1a, Ggt1, Acta2, Rtf2, Cdc37, Zfp974, Snx15, Zfp65, Rdh13, Ehbp1, Ccdc9, Telo2, Vangl2, Lsm5, Prtn3, Grn,
Acaa2, Arhgap10, Yy1, Rnf214, Rb1cc1, Rbms1, Frat2, Vps13b, Emx1, Bod1l, Slc16a1, Flnb, Cobl, Ccdc6, Rab28, Ifngr2, Ppm1l, Sf1, Acbd6, Reep5, Pigh, Tlr4, Pcolce, Foxa3, Zfp850,
Trp53inp2, Cntn2, Mettl26, Barx2, Trim16, Aldh16a1, Enah, Furin, Cdc40, Tuba1a, Ndel1, Ccdc92b, Nup205, Apex2, Spata31d1d, Vegfc, Zfp677, Unc13b, Sbno1, Rpa1, Tmem170, Uqcrc2, Anks3, Aktip, Ankef1,
Zcchc8, Farp1, Pbld1, Nipsnap2, Jph1, Camta1, Ctnnd1, Zfp583, Rimklb, Kcnn4, Chrnb2, Dnajc17, Tacc2, Ap5s1, Chordc1, Cog6, Ankzf1, Airim, Ptp4a1, Carinh, Slc26a4, B4galt2, Mcm2, Psmd5, Rps13,
H2ac8, Mybbp1a, Il13ra2, Dusp3, Cert1, Anapc13, Srpk2, Saxo6, Dhx9, Hes1, 1810062G17Rik, Actr3, Commd5, BC106179, Ptch1, Klhl21, Trip4, Vps37c, Trappc13, Twsg1, Ghitm, Abcg2, Uba6, Sp4, Gm20695,
Mrpl1, Vma22, Mkrn3, Mad1l1, Fam89a, Rab29, Pros1, Etv4, Dhx29, Ankib1, Pcca, Soat1, Azi2, Ttyh2, Fam193a, Arhgap31, Atxn2l, Fxr2, Galnt14, Csf1, Rasd2, Zfp185, Eif3c, Trnp1, Xiap,
Ca7, Rps27, Abcb8, Chmp1a, Tubb2b, Ap1ar, Pikfyve, Vps37b, Ythdf1, Rps27l, Itga3, Kpna1, Trmt10c, Kat7, Chst5, Paqr5, Atp9b, Snx14, Dip2b, Trmt5, Rnf13, Arhgap24, Cblc, Atg4d, Rrp1b,
Galnt2, Rab11fip1, Stard10, Sh3bp2, Atg4b, Rara, Hsd3b7, Trim44, Hs2st1, Zfp667, Spef1, Csrp2, Tunar, Ccdc12, Ddb1, Kif1b, Wdtc1, Anxa11, Nsg2, Wrn, S100a10, Fbxl14, Scx, Spidr, Ddx46,
Scp2, Mfsd1, Srebf1, Taf5, Rgs9, Ap3s2, Rhbdd3, Zfyve9, Hectd3, Zc3h4, Dpm1, Bcl7a, Phactr4, Kcnab1, Fbxl6, Nln, Pak5, Drc2, Rasgrp4, Me1, Actl6a, Ifitm1, Large2, Cd82, Dhodh,
Tmem260, Ciapin1, Sec61a1, Mzf1, Brf1, Angel1, Erbb3, Mal, Rab3a, Arhgef5, Msc, Mindy4, Aak1, Ankrd6, Krr1, B4galnt4, Tnrc6c, Mthfr, Fam91a1, C2cd3, Rps28, Zswim6, Impdh2, Slc9b1, Nkrf,
Mast1, Cdk1, Plpp5, Rrp7a, Haus2, Knl1, Cd55, Atp6v0a4, Asrgl1, Sdccag8, Bche, Septin1, Atp2b4, Trmt13, Usp1, Rassf5, Ifitm2, Nek9, Cenpw, Stk17b, Lta4h, Ddx52, Edf1, Abhd14b, Timm22,
Adamts12, Dbil5, Pycard, Sobp, Ddx10, Pdpk1, Wdr35, Calb1, Rapgef6, Arhgef9, Cc2d1a, Gm20715, Erc1, Eya3, Rbak, Prep, Cand1, Tanc2, Meiob, Fbxw8, Sar1b, Sbk2, Ctbp1, Pgap3, Vwf,
Hars2, Zfp329, Trp53rkb, Mtmr6, Dbi, Psmd2, Fktn, Zbtb4, Tgfbr3, Myg1, Prrg3, Fam117b, Pdcd7, Ufsp1, Wdr76, Ncapg2, Chmp7, Rhbdl1, Mb21d2, Sema3e, Cds1, Txndc11, Usp4, Rnaseh1, Polr2i,
Ywhaq, Efcab14, Kif18a, Mxra7, U2af2, Duoxa2, Nop10, Amz2, Brms1l, Cacna1g, Agpat4, Cmc2, Ddx41, A330017A19Rik, Vps51, Rheb, Sec14l1, Atg7, Frmpd1, G2e3, Pierce2, Snx27, Dynlt1, Map4, Gpr139,
Camk2d, Arl6ip6, Mthfd1l, Atp5pf, Erbb2, Eif4a1, Cdkl2, Tacc1, Dclre1a, Dpep1, Gemin2, Kcnn2, Hdhd3, Tmem259, Clcn3, Qser1, Pde8a, Il1r1, Cmpk2, Cebpz, Praf2, Tox2, Nek8, Arhgef2, Ankdd1b,
Eif4h, Btg1c, Hps5, Eras, Slc39a14, Ehd4, Aknad1, Enthd1, Tex261, Ckap4, Hoxc13, Gclm, Seh1l, Fignl1, Mllt11, Dnlz, Marveld2, Rpl7a, Atp6v0e, Scap, Nr4a2, Gins4, Wfdc2, Stip1, Fbxw9,
Nup58, Enkd1, Zfp189, Inpp5d, Syvn1, Alkbh3, Rnf157, Rwdd4a, Epha5, Znhit6, Zc3h15, Ghdc, Irak3, Ugt1a6a, Satb1, Sh3bp4, Hsd17b14, Sqor, Zfp617, Ap5b1, Mettl8, Blcap, Lrsam1, Vps35l, Epc2,
Slc10a7, Rps15a, Fbxo38, Soat2, Glod4, Rangrf, Dctn5, Tnip3, Tiprl, Tesc, Nfyc, Mlxip, Ccnh, Mcm8, Ctdp1, Dynlt4, Zdhhc18, Trpv4, Nat9, Epb41l1, Sesn2, Rida, Rwdd1, Vps29, Acad11,
Kbtbd11, Ldhb, Tomm22, Atrip, BC029722, Dop1a, Celf1, Slc9a1, Lrrc24, B3galt6, Ifrd1, Sulf1, Sav1, Mctp1, Mamdc2, Zzz3, Paqr8, Map4k3, Nrtn, T, Ppil4, Commd10, Sass6, Sgf29, Zfp266,
Klf2, Ovol1, Cd47, Upp2, Pdia3, Ctbp2, Axin2, Pus1, Raver2, Nsrp1, Dpy19l4, Tbc1d20, Scg5, Slc16a9, Sync, Plxnd1, Faap20, Zkscan2, Lefty1, Ndufa12, Mlkl, Actl6b, Pter, Thsd4, Gjb5,
Letmd1, Ccdc134, Fam185a, Trnt1, Asb1, Ypel3, Polr3f, Med26, Eef1a1, Slc7a1, Brca1, Nqo2, Ssc5d, Hook2, Tanc1, Tubg2, Tmem167, Phf20, Fam20c, Bub3, S1pr3, Pkm, Phyhd1, Rmi1, Timm21,
Cdkl3, Harbi1, Lman1, Htr6, Rev1, Vim, Enoph1, Suclg1, Kifap3, Tmem170b, Pde12, Tmem183a, Aldh3b1, Plxna3, Ifitm3, Zcchc2, Alpk3, Pou5f1, 2410002F23Rik, Bzw1, Elavl2, Atad5, Prxl2a, Slc13a2, Qtman,
Ints9, Gimap9, Angptl2, Pgap1, Zdhhc9, Brap, Edc3, Mrpl52, Lmnb1, Zc3h7a, Vps18, Clcn2, Tspan9, Rnf150, Mettl1, Brdt, Srsf7, Rhoa, Arf1, Fam90a1b, B3gat1, Pdp2, Gpt2, Gemin7, Tdrd7,
Chn1, Spink10, Fastk, Spdl1, Adgrl2, Spon2, Herpud2, Foxn3, Slc30a2, Ugdh, Mecr, Fdxacb1, Klhl12, Myb, Plekha2, Clk3, Kctd1, Arhgef37, Jtb, Bend6, Scd4, Vps8, Cul2, Farp2, Prox1,
Cmpk1, Zfp622, Ube2g2, Pnkp, Lgals2, Otud4, Spsb2, Zfp395, Atg9a, Far1, Sh3d19, Gm2a, Manba, Esrrb, Pex3, Rps6kb1, Zfp791, Rnf166, Mt4, Fundc2, Armc7, Fbln1, Zbtb37, Wdr26, Hlf,
Crim1, Ctif, Sema6b, Stx1a, Sardh, Adgrb1, Vps11, Ctdsp1, Lipt2, Atr, Fmnl2, Col8a1, Tulp3, Anln, Gatad2b, Cog5, Ccdc59, Zdhhc12, Gadd45a, Hk2, Usp31, Wdr70, Rufy3, Btg2, Sfxn3,
Fancc, Mt1, Cacna2d3, Gcn1, Blm, Trim35, Epo, Ftsj3, Prkab2, Rp9, Klhdc10, Rab5c, Adra1b, Mcf2l, Rad23a, Frs3, Des, B4gat1, Afg3l2, Abhd14a, Kin, Gm9978, Zfyve16, Srd5a3, Use1,
Rnf146, Smyd3, Cttn, Vezt, Dync2li1, Xpo5, Map3k9, Atg16l1, Ak6, Alg5, Tmsb10, Ccdc136, Zfp949, St3gal5, Pih1d1, Etv5, Rapgef4, Piezo1, Shc1, Smc2, Il34, Slc5a11, Nip7, Zmat5, Vwa3a,
Trpm8, Serinc4, Syncrip, Cyp51, Atp13a2, Nsun5, Ms4a4d, Mapre3, Scg3, Ap4m1, Cx3cl1, Phf24, Depdc1a, Dnajb9, Polr1d, Fas, Eif5, Slc17a5, Ift80, Srpx2, Zfp948, Mettl18, Sh3bp5, Tapbp, Meis2,
Bud31, Zmym3, Rpl23a, Pgrmc2, Erlin2, Col6a1, Hoxb6, Rnf139, Arb2a, Mtpn, Elmo2, Itsn2, Dnajc30, Ndufs3, Upk3bl, Ctnnbl1, Sumo2, Zer1, Wrap53, Mccc2, 4933427D14Rik, Upp1, Zbtb20, Masp1, Nuak2,
Siral2, Ahnak, Gpr160, F2r, Ndufs2, Prps1l3, Jakmip2, Tbl1xr1, Rnft2, Dyrk3, Serpina3g, Prkx, Six6, Htatsf1, Apbb2, Itm2b, Nagpa, Srrt, Nans, C1d, Anp32b, Qrich1, Ankhd1, Thoc6, Flywch2,
Serpine2, Arl3, Bach1, U2af1, Fam219b, Epb41l4b, Hoxd13, Mtnd2, Coa6, Ppp3r1, Lrrc14, Tcta, Phlda2, Inpp5k, Slc4a5, Zwint, Pms2, Cdyl2, Lrif1, Shank3, Mpped2, Gps1, Rnf213, Dhx32, Pkia,
Gnl2, Cnpy1, Nup42, Acox3, Prom2, Gng11, Usp46, Lonp1, Lrrk2, Zbtb11, Dap3, Rab13, Anapc5, Cripto, Nme3, Yipf4, Smad2, Ankfy1, Flrt3, Trim8, Elp6, Zfp786, Arrb1, Plk3, Jakmip1,
Podxl, Nop14, Echs1, Icam1, Kcnb1, Trib1, Mlycd, Nceh1, Commd2, Sema4c, Mrpl18, Mtfr2, Raet1e, Prdx2, Sgpp2, Ube2ql1, Kif3c, Atp6v1f, Nfkbib, Zscan22, Tmem253, Zfp28, Ilf2, Osmr, Zap70,
Nr2f6, Rsu1, Ints12, Hexb, Rsph9, Efnb3, Hmbs, Slc71a2, Glul, Rcl1, Mccc1, Tmem222, Rb1, Abhd17b, Nuf2, Sh3bp5l, Dcaf12, Ric8b, Man1c1, 1700109H08Rik, Neurog3, Kmt5b, Ctsc, Il21r, Trrap,
Dusp5, Zfp74, Slc24a2, Ndufb3, Chaf1a, Akirin1, Bod1, Snhg16, Tmed3, Plau, Timmdc1, Aqp3, Kank1, Acvr2a, Dctn4, Ankrd29, Glipr1, Fubp1, Tusc2, Ece2, Efr3a, Arpc3, Apba3, Csgalnact2, Tmem25,
Ago3, Mtch2, Arel1, Ccdc17, Ptk2b, Mbd2, Serinc3, Zswim9, Slc12a8, Myl7, Mgat4e, Usp20, Kdsr, Crlf3, Mxd3, Htra2, Smad4, Supv3l1, Cluh, Rgs3, Rhbdf1, Slc39a9, Zfp462, Zdhhc13, Hspa9,
Evi5, Zfp7, Lce6a, Adamts2, Hspa13, Ppp4r3a, Gbp5, Mpdu1, Ccdc184, Marchf5, Nup43, Ca13, Cacna1b, Tox, Best2, Snx16, Lrrfip1, Pkdcc, Lancl2, Hdac8, Sp3, Fyttd1, Khdc3, Atxn7l2, Mff,
Tmem167b, Zfp592, Banp, Psme3, Arl8b, Snx21, Arrdc3, Icmt, Rpl37, Xtbd1, Ccdc92, Serac1, Las1l, Ercc6l2, Tmem191, Etf1, Sike1, Pdgfa, Mrpl45, Mettl16, Dgkb, Sox17, Ptma, Mdm2, Mrm2,
Stxbp6, Sat1, Bsx, 2310022A10Rik, Cdk5rap2, Tbx5, Polr2g, Kat2b, Crtc2, Erg28, Gmnn, Cox15, Chrnb1, U2af1l4, Gpam, Prkrip1, Cdk10, Neurl2, Krt13, Rab27a, Pyroxd1, Maml2, Tmsb4x, Zdhhc3, Pnldc1,
Gemin6, Usp48, Mgmt, Csde1, Lamtor2, Erc2, Tm2d1, Gpat4, Gpr180, Dbf4, Ap3m2, Slc67a1, Dennd10, Ogfod1, Arhgef28, Zfp820, AA986860, Nrg4, Psmc3, Mib2, Tsc22d1, Cavin2, Nphp1, Matcap1, Nkx2-2,
Ncoa6, Gm5468, Ibtk, Rpl10a, Rpl18, Pacs2, Spred2, Aldh7a1, Pigw, Rgmb, Bhlhe41, Hinfp, Racgap1, Stk35, Vdac1, Csnk1a1, Lsp1, Abhd2, Fgf1, Abat, Rbbp7, Gm42878, AU040320, Cfdp1, Cd80,
Ggn, Cox11, Nrg2, Prmt2, Bnc2, Ranbp6, Myom3, Tmem65, Slc1a5, Rad9a, Trim65, Ubxn10, Idh1, Rabl6, Abi3, Tlnrd1, Lrrc40, Ino80b, Zfp467, Gorab, Perp, Atp5mc2, Recql4, Ascc3, Rgp1,
Zbed6, Hivep1, Cdc42, Ube4a, Lrriq3, Cenatac, Pcdh18, Zfp747, Morc3, Prrc2a, Itpripl2, Rab21, Has2, Arpc5, Atp1a3, Scel, Wdr53, Txnl1, Vac14, Helz, Fbxo48, Slc6a16, Abcd3, Cacnb4, Mrnip,
Stk39, Npm1, Atl3, Ipo4, Stom, Bag1, Selenom, Rab24, Lrfn3, Kdm2b, Txndc17, Ssbp2, Ssb, Glis2, Pcbp1, Cnbp, Clpx, Mrpl16, Pfdn1, Rnf38, Wnt8a, Vapa, Synj1, 9130230L23Rik, Polg,
Scn3b, Gpx8, Gba1, Uhrf2, Rps26, Eef1akmt4, Rpl21, Armc6, Eeig2, Camkk2, Acaa1a, Enpp3, Smarcd1, Arhgef7, Rnf125, Cdiptos, Cep350, Chl1, Mt2, Akap8, Msl1, Cacng5, Gm20517, Usp28, Tmem164,
Jkamp, Nubp1, Cntrob, Zup1, Vma21, Tnfrsf1a, Sec22c, Rpl36a, Wls, Rgs19, Zfand2a, Tcea1, Akirin2, Exoc3l, L3mbtl2, Socs5, Ebf4, Jade2, Slc26a5, Lhb, Sypl1, Arhgef39, Tubb4b, Cyyr1, Amdhd2,
Fads3, Tmem129, Ei24, Mbd4, Vmac, Uqcc6, Hsd17b11, Trp53i11, Zmym6, Dpy30, Rfx4, Mapk11, Tnfsf13, Ankrd24, Dnajb4, Vill, Snrnp200, Cdhr1, Inpp5f, Pard6a, Edrf1, Usp15, Dock9, Tmem102, Casp2,
Sgo1, Zrsr2, Tiparp, Oser1, Trim27, Nudt19, Odad4, Pex12, Trap1, Gpr19, F930017D23Rik, Coq7, Ccdc93, Cttnbp2, Isca2, R3hdm2, Rpl7, Chmp6, Pitx1, Syn3, Smim30, N4bp1, Mmgt1, Nelfe, Gak,
Sdhd, Htra1, Ltbp1, Spata13, Mapk8ip3, Cnot4, Gpr15lg, Pltp, Ephb3, Pym1, Rictor, Btg1, Zdhhc5, Gnaq, Timm9, Sdcbp2, Etl4, Myo9a, Kif7, Pawr, Smim41, Sufu, Hook3, Apba1, Taf5l,
Med16, Rcor2, Plekhm3, Mrpl50, Arhgap29, Tars2, Ccdc191, Gm5148, Rft1, Bhlhe40, Senp6, Dmpk, Napg, Cdkal1, Pdgfb, Exosc8, Nfkb2, Dars2, Ezh1, Gadl1, Rad50, Plaat3, Isg20, Adck1, Marchf6,
Sox8, Ak1, Rnf19a, Zfp41, Men1, Arhgap11a, Thsd1, Qprt, Misp, Eif1, Gm11168, Ctps2, Gm19426, Trim34a, Bmyc, Runx1t1, Stard5, Rbsn, Kpna3, Klhl32, Kbtbd3, Unc13d, Slc30a3, Mrpl9, Mpc2,
Cystm1, Serhl, Hmgn1, Abhd8, Unc50, Recql, Cryge, Nbeal2, Dlgap4, Cbs, Slc44a2, Gga3, Cdca4, Pitx3, Lhfpl2, Smim3, Dnase1l3, Mal2, Slc2a6, Ipmk, Cdt1, Gjb1, Rbbp5, Dnaaf19, Nsmce4a,
Zfp759, Gab1, Mea1, Tmem184b, Impdh1, Slc26a2, Calcr, Pid1, Rfk, Emilin1, Lin28a, Tpk1, Mrpl12, Xbp1, Sec16b, Dis3l2, Cct3, Manbal, Tra2b, Hyls1, Pacs1, Amer3, Manea, Fcor, Chd9,
Atg5, Mov10l1, Birc3, Dll1, Acsl5, Nnat, Yif1b, Saxo1, Tmem62, Abhd12, Fuom, Kctd18, Pogz, Cyp26c1, Spr, Btn1a1, Atp23, Zfp217, Scamp3, Dbndd1, Cherp, Sh3pxd2a, Apbb3, Tesmin, Gm10643,
Lamb2, Ccdc24, Btbd1, Smpd3, Celsr1, Cad, Rpn1, Utp4, Irf5, Fkbp11, Rpgrip1, Shld2, Picalm, Atp11a, Siah1a, Itsn1, Wdr45b, Mier2, Uprt, Aoc3, Prickle1, Adar, Rasl2-9, Faah, Tmem151a,
2610021A01Rik, Itgb5, Ptcd1, Lnx2, Washc2, Rpl27a, Rbm27, Nuak1, G0s2, Trim3, Tktl1, Obi1, Ctps1, Chst11, Prkn, Arnt, Pms1, Sys1, Irs2, Zfp518b, Pih1d2, Timm10b, Abcg1, Smim12, Cpsf4,
Itga6, Zc3h14, Pnpla8, Nckap5, Otud1, Proser1, Dnmt3a, Snx12, Nav3, Adprs, Dab2ip, Cd34, Syne1, Nfia, Pum2, Trex1, Gphr, Mecom, Nol3, Gabrb2, Cfap20, Ahnak2, Ccdc88c, Prkdc, Chka,
Lyrm2, Ankrd39, Slc38a3, Exoc2, Trp53rka, Bmp8a, Ppp1r15b, Klf11, Vangl1, H3c1, Tmem42, Fbxw5, Anpep, Ube2j2, Tmem203, Aqp1, Lox, Tmem229a, Zscan2, Wnt6, Epc1, Saysd1, Mrpl33, Nme1, Eif4b,
Lrpprc, Exosc4, Btaf1, Rad17, Rin1, Creb3l2, Zc3h12c, Pde10a, Mcrip2, Slc10a6, Fbxo46, Gpr21, Dtx1, Map3k7, Cops3, Dr1, Scn1b, Ube2a, Tnc, Hspbp1, Rrbp1, Cd9, Colec12, Gm17482, 4930523C07Rik,
Matn3, Rbm34, Eif2b3, Smg1, Eif2s2, Rhobtb2, Ldlr, Rpl3, Tmem119, Tmem87b, Zfp62, Ikbip, Wdr1, Tchp, Oxsr1, Gnas, Fam114a2, Hilpda, Rbm15, Bola1, Cbarp, Utp18, Pex1, Ggnbp2, Coa5,
Snrpg, Galnt6, Syne2, Ankrd46, Cstf3, P3h1, Abhd18, Tada2a, Prkd1, Pogk, Gnpda2, Golga3, Cep68, Hnrnpk, Sack1b, Tomm6, Uap1, Plin3, Hacd2, Slc19a3, Thrap3, Nabp1, Bud13, Sec16a, Zfp637,
Nudt9, Bysl, Trim46, Gm28044, C1ql1, Iftap, Rps6ka1, Rps3, Grem1, Ppp2cb, Mef2c, Abhd16a, Cnot7, Rplp0, Rps6ka2, Eefsec, Alpl, Pwwp2b, Ahcyl2, Arl14, Cox5b, Hist1h2ap, Atg2a, Samd1, Septin11,
Tasp1, Emd, Ehbp1l1, Mmachc, Lemd1, Cfap206, Cacul1, Tgfb1, Akr1a1, Nrbp1, Rai14, Gm5444, Phf14, Spata6l, Aste1, Timp4, Tex2, Pisd, Myot, Abr, Pla2g2e, Zfp1003, Oas1g, Comtd1, Dhx16,
Tspyl1, Oxr1, Lgals9, Rfx2, 5730596B20Rik, Rap1gap2, Prss23, Tbl1x, Esrp1, Wdr48, Frrs1, Eftud2, Ak7, Cyria, Terb2, Cldn18, Cwc25, Tbx20, Rbpms2, Rpp40, D16Ertd472e, Odf2l, Tecpr1, Tubgcp5, 4933430I17Rik,
Spout1, Hp, Rhpn1, Snrpe, Svbp, Larp1, Podnl1, Bcam, Rfc2, Galnt7, Atg2b, Bmal1, Mylip, Lin52, Cdkn1a, 2310033P09Rik, Gpx7, Rnmt, Pou2f2, Zfp36, Tent4b, Vasp, Abca2, Hvcn1, Galnt9,
Ciao2b, Ntn3, Cep295, Psd4, Cep57l1, Ap2m1, Ola1, Nectin2, Bmp2k, Castor1, Kcnb2, Med28, Rab11fip4, Cdca3, Cfap45, Itm2a, Calhm5, Mtch1, Trim63, Pcgf2, Foxo6, Fam20b, Gpld1, Slc67a2, Grid1,
Tubb5, Arl4d, Eef2, Cops8, Inpp5a, Dhx35, Rrp15, Cacfd1, Pxdn, Cracr2b, Dse, Clasp1, Mme, Bnip2, Atp6ap2, Hpdl, Prkca, Ston1, Fiz1, Trip12, Dpy19l2, Kcnj4, Prn, Nudt2, Pik3c2b,
Nat10, Haspin, Mrpl48, Actr10, Setd6, Ndufa7, Aldh3a2, Alkbh7, Hmgb3, Rnf220, Plk5, Zbtb43, Gnpnat1, Txnip, Ccdc174, Rdh12, Nup35, Ddx56, Ttll11, Zswim3, Gtf2f1, Pdcd10, Fez1, Fah, Zfp276,
Plekhb2, Gm11627, Gopc, Cast, Sdf2l1, Yipf6, Myog, P2ry2, Ptprn2, Bok, Lmo4, Rcor3, Lin54, Dbndd2, Dnaaf10, Angpt1, Tsc2, Mphosph6, Ap1m1, Mrpl20, Lmo2, Cebpg, Abce1, Phrf1, Wdr74,
Aspg, Tcp11, Man2b2, Micu1, Anxa3, Sos1, Tbc1d14, Tmem38a, Tut1, Akt1s1, Ltbr, Naa20, Fkbp4, Abcc8, Gdpd2, Rab11b, Rbm47, Chd6, Fzd4, 1110004F10Rik, Ppp1r13l, Pusl1, Batf3, Aldoa, Vsig8,
Rhoq, Zbtb49, Sh3yl1, R3hcc1l, Lrrn4cl, Sgk3, Mvb12b, Ccdc66, Slc25a20, Psme1, Hif3a, Cyb561, Srgap3, Ppox, Otud6b, Tspan17, Chek1, Tent4a, Slc29a1, Akr1b8, Mcrs1, Atf7ip, Apon, Mmp9, Invs,
Dctd, Ywhaz, Nbeal1, Ssna1, Ap3m1, Aldoc, Ccno, Nacad, Prex1, Mdp1, Ago1, Cenpu, Pus3, Rpl30, Sycp3, Tor4a, Fxr1, Vkorc1, Noc2l, Itpa, Fggy, Gadd45g, Katna1, Slc39a4, Nfe2l1,
Fbxo33, Gas1, Acaa1b, 4933424G06Rik, Ppp2ca, Tspan2, Ttll8, Zfp839, Eif4e2, Nubpl, Bcl2l11, Aga, Ddx3x, Dap, Hcfc1r1, Fbxo43, Eif4g1, Amotl1, Tmem242, Otulin, Wdr11, Hrh1, Calr, Smc1a, Adamtsl4,
Rsl24d1, Elp3, Lrwd1, Dclre1c, Nptn, Dguok, Kmt2a, Adcy3, Srgap2, Ell, Irx5, Exoc6b, Serpina3f, Ndufa5, Odc1, Mtfr1, Smad6, Csnk1g2, BC016579, Nop58, Zc3h6, Eif4e, Tnni1, Zfp296, Gm2237,
Psmb3, Ncoa2, Orai3, Pcbp3, Arhgef1, Cdk6, Nol11, Rangap1, Sdhc, Zfp563, Rock1, Tnrc18, Tln1, Faf1, Lmcd1, Cspg4b, Slc22a15, Lrcol1, Smyd4, Rpl38, Rhou, Kcnip1, Ereg, Pabir1, Cpne8,
Cenpl, Cox5a, Cgrrf1, Sppl2b, Mfap1a, BC049762, Cald1, Rfc1, Cct7, Slc60a2c, Fosl2, Pcsk7, Fam135a, Fhl4, Ttl, Sesn1, Tomm34, Ccdc87, Ybx1, Oaz2, Hk1, Ing2, Ferry3, Mex3d, Rpl7l1,
Cdk4, Dnajb2, Sucla2, F2rl1, Ppp2r2d, Selenok, Acot8, Slc9a6, Haus3, Sppl3, Tbc1d22a, Ccdc117, Hsf2bp, Trmu, Prpf31, Cdc42bpb, Ift57, Exosc1, Spg21, Mcmbp, Rnaseh2b, Napa, Prkce, Amotl2, Snx29,
Nfib, Lgr4, Rhob, Ngly1, Mef2d, Slc22a4, Dnajb1, Med8, Fkbp1a, Arl6ip1, Tbrg1, Kctd17, Wiz, Foxo3, Vamp4, Tarbp1, Bsg, Sack1d, Hcfc2, Psmf1, Sema3c, Cbx1, Mon1b, Dusp29, L3mbtl1,
Treml2, Cass4, Pik3cb, Guk1, Kdm3b, Tmem63a, Phyh, Rpl34, Pld5, Dcaf10, Ern1, Apcdd1, Gxylt1, Brd2, Pmepa1, Abca17, Frzb, Ncbp3, Cyb561a3, Aaas, Tor1a, Trim14, Rad54l, Rhod, Vax1,
Pik3ca, Stk32c, Prdx5, Nif3l1, Sde2, Cenpn, Mrpl19, 4930519P11Rik, Phf8, Isoc2a, Get4, Gtf3c3, Casq2, Tcea3, Recql5, Rp2, Cdk2ap1, Setx, Itpk1, Lias, Stambp, Dnase1l1, Cbln2, Ralgps1, Nova2,
Ifrd2, Herc1, Rnf20, Chchd2, Crxos, Tbl3, Ptpa, Eml5, Pithd1, Hfm1, Naa12, Id3, Rab12, Mutyh, Ift122, Rras, Cacna1h, Akap8l, Arsg, Prkcd, Fbxl19, Fmc1, Cln5, Pard3, Rdx,
Traf7, Mageb3, Limk2, Nudt16, Atp5po, Zdhhc24, Zbtb45, Fbrsl1, Bdp1, Pdxdc1, Prss50, Supt7l, Tnk1, Ifitm7, Mpv17l2, Rbfox2, Fkbp3, Pacrgl, Kcnh2, Dnttip1, Hes6, Gm20532, Cfap119, Fdps, Hspb9,
Pdap1, Zbtb38, Cxadr, Rpl35, Zfp623, Zbtb41, Stn1, Fry, Xrra1, Fam3c, Sprr2h, Mark2, Wdr73, Prss16, Ndufb2, Zfp628, Piga, Ociad1, Iqcg, Atoh1, Zfp451, Mtus1, Tpst2, Stmn1, Clcn7,
Ddx17, Pabpn1, Tsen15, Frmd6, Eya1, Orc1, Lmf2, Fyn, Naa11, Hcls1, Ruvbl1, Synpo, Calm2, Syp, Fbxl17, Med20, Emc7, A730049H05Rik, Ip6k3, Sh3glb2, Cox7b, Pcdhac2, Rnf141, Narf, Slc31a2,
Pmm2, Ahctf1, Zfp326, Igfbp2, Hoxd8, Mmp28, Senp8, S1pr2, Btbd8, Pcdhga12, Six5, Dnajb5, Spry1, Avpi1, Fancd2, Zfand2b, Fstl1, Slx4, Dock11, Zfp729a, Plaur, Ehd3, Fam53b, Polr2a, Wasf1,
Cdr2, Anxa1, Ckap5, Plekhh1, Bclaf1, Golga1, Tpcn2, Cmtr1, Nhlrc3, Fastkd2, Ilrun, Depdc5, Clcn4, Pmp22, Ccdc73, Hsph1, Cyp4f13, Mrps7, Clip4, Eloa, Rapgef2, Hoxd3, Inhca, Rad54b, Fgfr3,
Ccz1, Sft2d1, Gbp2, Smarcb1, Polr1f, Cox7c, Gsto2, Rasl12, Zc3h18, Clptm1, Liph, Larp7, Otop1, Gm9776, Ttll13, Rnf185, Dus2, Ddx42, Zfp709, Adamts3, Retsat, Ccl9, Arf2, Galnt10, Pdha1,
Asap3, Hells, Zfp524, Duox2, Abcc3, Kiz, Slc75a1, Clcc1, Tnfsf4, Slc38a2, Trmt112, Myorg, Parp6, Tgfb1i1, Wwc1, Acap3, Mfn1, Ap5m1, Lmbr1l, Dag1, Lsm8, Malt1, Ankrd50, Armh1, 6030498E09Rik,
Cdkn2d, Gm20422, Plekha1, Mapk1ip1, Idh2, Auts2, Ddx54, Tmem117, Nkapl, Zfp160, Nsfl1c, Gpr107, Syt8, Slc38a6, Ppp4r2, Qars1, Fanca, Ostc, Shfl, Srxn1, Por, Tstd1, Dph3, Zc2hc1a, Pramel12
